# negative regulation of amino acid transport

Organism: Rattus norvegicus
Source: Gene Ontology annotations
Aspect: biological process
Evidence codes: IDA direct assay; ISO sequence orthology

Any process that stops, prevents, or reduces the frequency, rate or extent of the directed movement of amino acids into, out of or within a cell, or between cells, by means of some agent such as a transporter or pore.

Genes annotated directly (3):
- Slc15a1 (solute carrier family 15 member 1): involved in, IDA PMID:15684415
- Slc43a1 (solute carrier family 43 member 1): acts upstream of or within, ISO
- Slc43a2 (solute carrier family 43 member 2): acts upstream of or within, ISO

Further genes annotated to more specific terms (18):
- Abat (4-aminobutyrate aminotransferase)
- Adora1 (adenosine A1 receptor)
- Arl6ip5 (ARF like GTPase 6 interacting protein 5)
- Gabbr1 (gamma-aminobutyric acid type B receptor subunit 1)
- Grm7 (glutamate metabotropic receptor 7)
- Hrh3 (histamine receptor H3)
- Htr1a (5-hydroxytryptamine receptor 1A)
- Htr1b (5-hydroxytryptamine receptor 1B)
- Htr6 (5-hydroxytryptamine receptor 6)
- Il1b (interleukin 1 beta)
- Il1rn (interleukin 1 receptor antagonist)
- Lep (leptin)
- Npy5r (neuropeptide Y receptor Y5)
- Prkg1 (protein kinase cGMP-dependent 1)
- Rgs2 (regulator of G-protein signaling 2)
- Rgs4 (regulator of G-protein signaling 4)
- Tnf (tumor necrosis factor)
- Trh (thyrotropin releasing hormone)

Identifier: GO:0051956
Synonyms: down regulation of amino acid transport; down-regulation of amino acid transport; downregulation of amino acid transport; negative regulation of amino acid transmembrane transport
Parent terms: is a negative regulation of amine transport; is a regulation of amino acid transport
Regulates: negatively regulates amino acid transport
Child terms with annotated genes: negative regulation of L-glutamate import across plasma membrane (2); negative regulation of glutamate secretion (9); negative regulation of gamma-aminobutyric acid secretion (6); negative regulation of glycine import across plasma membrane (2); negative regulation of L-leucine import across plasma membrane (2); negative regulation of glutamine transport (1)
